Organism: Mus musculus
Source: miEAA, miRTarBase mature

microRNAs (1):
mmu-miR-15a-5p

microRNA set: Fkrp
